GOBP_PROTEIN_PALMITOYLATION
Homo sapiens, MSigDB 2026.2.Hs, GO biological process

protein palmitoylation

Exact source: GO:0018345

Members (21):
ZDHHC19, ZDHHC14, ZDHHC9, ZDHHC18, ZDHHC11, ZDHHC12, ZDHHC17, ZDHHC2, HHATL, ZDHHC3, GOLGA7, CLIP3, SELENOK, ZDHHC23, ZDHHC5, ZDHHC15, ZDHHC7, GLUL, ZDHHC22, ZDHHC8, ZDHHC21
